# Flat forehead

Organism: Homo sapiens
Source: Human Phenotype Ontology gene annotations

A forehead with abnormal flatness.

Genes with this phenotype in their diseases (18):
- B4GALT7 (beta-1,4-galactosyltransferase 7): Ehlers-Danlos syndrome, spondylodysplastic type, 1 (OMIM:130070)
- CAMK2G (calcium/calmodulin dependent protein kinase II gamma): intellectual developmental disorder 59 (OMIM:618522)
- CHST14 (carbohydrate sulfotransferase 14): Ehlers-Danlos syndrome, musculocontractural type 1 (OMIM:601776)
- COG7 (component of oligomeric golgi complex 7): COG7-congenital disorder of glycosylation (OMIM:608779)
- DONSON (DNA replication fork stabilization factor DONSON): Meier-Gorlin syndrome 10 (OMIM:621528, 1/1)
- ERI1 (exoribonuclease 1): Hoxha-Aliu syndrome (OMIM:620662, 1/1)
- EXT2 (exostosin glycosyltransferase 2): Seizures-scoliosis-macrocephaly syndrome (ORPHA:466926, occasional)
- FGFR2 (fibroblast growth factor receptor 2): Saethre-Chotzen syndrome (OMIM:101400)
- IARS2 (isoleucyl-tRNA synthetase 2, mitochondrial): cataract-growth hormone deficiency-sensory neuropathy-sensorineural hearing loss-skeletal dysplasia syndrome (OMIM:616007)
- IL11RA (interleukin 11 receptor subunit alpha): craniosynostosis and dental anomalies (OMIM:614188, 3/7)
- ITPR1 (inositol 1,4,5-trisphosphate receptor type 1): spinocerebellar ataxia type 29 (OMIM:117360, 1/1)
- KCNH1 (potassium voltage-gated channel subfamily H member 1): Temple-Baraitser syndrome (OMIM:611816, 1/6)
- KNSTRN (kinetochore localized astrin (SPAG5) binding protein): Combined immunodeficiency with facio-oculo-skeletal anomalies (ORPHA:221139, occasional)
- LRP5 (LDL receptor related protein 5): autosomal dominant osteosclerosis, Worth type (OMIM:144750)
- PIK3CD (phosphatidylinositol-4,5-bisphosphate 3-kinase catalytic subunit delta): Combined immunodeficiency with facio-oculo-skeletal anomalies (ORPHA:221139, occasional)
- PLAAT3 (phospholipase A and acyltransferase 3): lipodystrophy, familial partial, type 9 (OMIM:620683, 1/7)
- RECQL4 (RecQ like helicase 4): Baller-Gerold syndrome (OMIM:218600)
- TWIST1 (twist family bHLH transcription factor 1): Saethre-Chotzen syndrome (OMIM:101400)

Identifier: HP:0004425
Synonyms: Flattened forehead; Frontal flattening
Parent terms: is a Abnormal forehead morphology
